# vacuolar morphology: abnormal (benomyl)

Organism: Saccharomyces cerevisiae S288C
Source: Saccharomyces Genome Database phenotype annotations

Genes whose perturbation gives this phenotype (1):
- NPA3 (GTPase NPA3): reduction of function, classical genetics, loss of vacuole integrity when the C-terminal truncation mutant is treated with 15 μg/ml benomyl whi PMID:27965115

Parent terms: is a vacuolar morphology: abnormal
